CALHM3 (Homo sapiens): relations recorded in curated interaction databases

CALHM3 interacts with CFTR (IntAct/BioGRID) [PMID 26618866]; DLG1 (IntAct) [PMID 29144123, 30126976].